# RECK

Organism: Homo sapiens
Source: miEAA, NPInter mature

microRNAs (133):
hsa-miR-548i, hsa-miR-371a-3p, hsa-miR-107, hsa-miR-3121-3p, hsa-miR-4307, hsa-miR-543, hsa-miR-503-5p, hsa-miR-1910-5p, hsa-miR-21-3p, hsa-miR-3163, hsa-miR-181b-5p, hsa-miR-323a-3p, hsa-miR-429, hsa-miR-200c-3p, hsa-miR-221-3p, hsa-miR-302a-3p, hsa-miR-29c-3p, hsa-miR-548k, hsa-miR-181a-3p, hsa-miR-544a, hsa-miR-181d-5p, hsa-miR-449b-3p, hsa-miR-4305, hsa-miR-16-1-3p, hsa-miR-497-3p,
hsa-miR-4318, hsa-miR-659-3p, hsa-miR-222-3p, hsa-miR-548g-3p, hsa-miR-548a-3p, hsa-miR-1323, hsa-miR-520g-3p, hsa-miR-510-5p, hsa-miR-142-3p, hsa-miR-4262, hsa-miR-559, hsa-miR-425-3p, hsa-miR-519c-3p, hsa-miR-514b-3p, hsa-miR-92a-1-5p, hsa-miR-432-3p, hsa-miR-548e-3p, hsa-miR-29b-2-5p, hsa-miR-512-3p, hsa-miR-126-3p, hsa-miR-103a-2-5p, hsa-miR-548n, hsa-miR-1294, hsa-miR-448, hsa-miR-606,
hsa-miR-369-3p, hsa-miR-494-3p, hsa-miR-205-3p, hsa-miR-1255a, hsa-miR-629-3p, hsa-miR-410-3p, hsa-miR-548j-5p, hsa-miR-340-3p, hsa-miR-27b-3p, hsa-miR-15b-3p, hsa-miR-545-3p, hsa-miR-548l, hsa-miR-655-3p, hsa-miR-548x-3p, hsa-miR-511-5p, hsa-miR-200b-3p, hsa-miR-539-5p, hsa-miR-367-3p, hsa-miR-485-3p, hsa-miR-656-3p, hsa-miR-4325, hsa-miR-23a-3p, hsa-miR-940, hsa-miR-2054, hsa-miR-466,
hsa-miR-944, hsa-miR-548o-3p, hsa-miR-23b-3p, hsa-miR-562, hsa-miR-520h, hsa-miR-875-3p, hsa-miR-3171, hsa-miR-15a-3p, hsa-miR-590-3p, hsa-miR-549a-3p, hsa-miR-129-2-3p, hsa-miR-6838-5p, hsa-miR-140-3p, hsa-miR-4270, hsa-miR-138-2-3p, hsa-miR-33a-3p, hsa-miR-299-3p, hsa-miR-561-3p, hsa-miR-130a-3p, hsa-miR-4275, hsa-miR-509-3p, hsa-miR-548b-3p, hsa-miR-374b-3p, hsa-miR-618, hsa-miR-4272,
hsa-miR-377-3p, hsa-miR-607, hsa-miR-890, hsa-miR-216a-3p, hsa-miR-338-3p, hsa-miR-1179, hsa-miR-153-3p, hsa-miR-892a, hsa-miR-433-3p, hsa-miR-192-3p, hsa-miR-223-3p, hsa-miR-548a-5p, hsa-miR-548f-3p, hsa-miR-514a-3p, hsa-miR-513a-3p, hsa-miR-1255b-5p, hsa-miR-182-3p, hsa-miR-424-3p, hsa-miR-181c-3p, hsa-miR-548c-3p, hsa-miR-195-3p, hsa-miR-96-3p, hsa-miR-1271-5p, hsa-miR-548d-3p, hsa-miR-100-3p,
hsa-miR-3128, hsa-miR-548w, hsa-miR-630, hsa-miR-548h-5p, hsa-miR-374a-3p, hsa-miR-3120-3p, hsa-miR-646, hsa-miR-765
